microRNA set: Pom121
Species: Mus musculus
Database: miEAA, miRTarBase mature

microRNAs (3):
mmu-miR-26a-5p, mmu-miR-451a, mmu-miR-541-5p
